microRNA set: small molecule binding
Species: Mus musculus
Database: miEAA, miRPathDB GO Molecular function mature

microRNAs (13):
mmu-miR-206-3p, mmu-miR-130a-3p, mmu-miR-1191b-3p, mmu-miR-1948-3p, mmu-miR-679-3p, mmu-miR-130b-3p, mmu-miR-467c-5p, mmu-miR-301a-3p, mmu-miR-467d-5p, mmu-miR-151-5p, mmu-miR-7650-3p, mmu-miR-1a-3p, mmu-miR-615-5p
